GO0030170 pyridoxal phosphate binding
Mus musculus, miEAA, miRWalk GO mature

microRNAs (13):
mmu-miR-7b-5p mmu-miR-30e-5p mmu-let-7b-5p mmu-miR-362-5p mmu-miR-15a-5p mmu-miR-122-5p mmu-miR-340-5p mmu-miR-24-3p mmu-miR-124-3p mmu-miR-34b-5p mmu-miR-181a-5p mmu-miR-140-5p mmu-miR-324-3p
